GO term: retina layer formation
Species: Homo sapiens
Database: Gene Ontology annotations
Description: The process in which the vertebrate retina is organized into three laminae: the outer nuclear layer (ONL), which contains photoreceptor nuclei; the inner nuclear layer (INL), which contains amacrine, bipolar and horizontal cells; and the retinal ganglion cell (RGC) layer. Between the inner and outer nuclear layers, the outer plexiform layer (OPL) contains connections between the photoreceptors and bipolar and horizontal cells. The inner plexiform layer (IPL) is positioned between the INL and the ganglion cell layer and contains the dendrites of RGCs and processes of bipolar and amacrine cells. Spanning all layers of the retina are the radially oriented Mueller glia.
Identifier: GO:0010842
Synonyms: retinal lamination; retinal layer formation
Parent terms: is a anatomical structure formation involved in morphogenesis; part of neural retina development; part of retina morphogenesis in camera-type eye
Aspect: biological process
Evidence codes: IBA biological aspect of ancestor; IEA electronic annotation; IEP expression pattern; IMP mutant phenotype; ISS sequence or structural similarity

Genes annotated directly (6):
- PTPRM (protein tyrosine phosphatase receptor type M): involved in, IMP PMID:14623235
- RDH13 (retinol dehydrogenase 13): involved in, IBA
- RS1 (retinoschisin 1): involved in, IBA
- TFAP2A (transcription factor AP-2 alpha): involved in, IEP PMID:20607706
- TFAP2B (transcription factor AP-2 beta): involved in, IEP PMID:20607706
- TOPORS (TOP1 binding arginine/serine rich protein, E3 ubiquitin ligase): involved in, ISS PMID:21159800

Genes annotated directly: involved in, ISS (4):
DSCAM, MEGF11, PROM1, SDK1

Genes annotated directly: involved in, ISS; IEA (5):
- FOXN4 (forkhead box N4)
- LHX1 (LIM homeobox 1)
- PTF1A (pancreas associated transcription factor 1a)
- SDK2 (sidekick cell adhesion molecule 2)
- TSPAN12 (tetraspanin 12)

Genes annotated directly: involved in, IEA (4):
ATP8A2, CALB1, HIPK1, HIPK2
